autosomal dominant nonsyndromic deafness 9
Danio rerio, Alliance of Genome Resources disease annotations

An autosomal dominant nonsyndromic deafness that is characterized by postlingual onset in the second decade with high frequency progressive hearing loss and has material basis in mutation in the COCH gene on chromosome 14q12.

Identifier: DOID:0110593
Synonyms: autosomal dominant deafness 9; AUTOSOMAL DOMINANT NONSYNDROMIC HEARING LOSS 9; DFNA9
Parent terms: is a autosomal dominant nonsyndromic deafness
Evidence codes: IEA electronic annotation

Associated genes (1):
- coch (coagulation factor C homolog, cochlin (Limulus polyphemus)): implicated via orthology, IEA based on COCH (Hsa), Coch (Mmu)
